Organism: Homo sapiens
Source: miEAA, miRPathDB GO Biological process mature

microRNAs (1):
hsa-miR-26a-5p

microRNA set: 3'-phosphoadenosine 5'-phosphosulfate biosynthetic process
